Organism: Homo sapiens
Source: Enrichr library Rummagene transcription factors
Set type: gene sets mined from supplementary tables of open-access papers
Resource: https://rummagene.com/

Genes (58):
- ABCE1 (ATP binding cassette subfamily E member 1)
- BCCIP (BRCA2 and CDKN1A interacting protein)
- DDX19B (DEAD-box helicase 19B)
- DDX56 (DEAD-box helicase 56)
- EIF4A3 (eukaryotic translation initiation factor 4A3)
- ESF1 (ESF1 nucleolar pre-rRNA processing protein)
- EXOSC9 (exosome component 9)
- HEATR1 (HEAT repeat containing 1)
- KIF11 (kinesin family member 11)
- MDN1 (midasin AAA ATPase 1)
- METTL15 (methyltransferase 15, mitochondrial 12S rRNA N4-cytidine)
- METTL15P1 (methyltransferase like 15 pseudogene 1)
- MPHOSPH10 (M-phase phosphoprotein 10)
- NOL11 (nucleolar protein 11)
- NOL8 (nucleolar protein 8)
- NOLC1 (nucleolar and coiled-body phosphoprotein 1)
- NOP56 (NOP56 ribonucleoprotein)
- NOP58 (NOP58 ribonucleoprotein)
- NSA2 (NSA2 ribosome biogenesis factor)
- NUDT16 (nudix hydrolase 16)
- NUMA1 (nuclear mitotic apparatus protein 1)
- POLR2E (RNA polymerase II, I and III subunit E)
- RIOX2 (ribosomal oxygenase 2)
- RPL17 (ribosomal protein L17)
- RPL18 (ribosomal protein L18)
- RPL23A (ribosomal protein L23a)
- RPL24 (ribosomal protein L24)
- RPL26 (ribosomal protein L26)
- RPL26L1 (ribosomal protein L26 like 1)
- RPL3 (ribosomal protein L3)
- RPL35A (ribosomal protein L35a)
- RPL7 (ribosomal protein L7)
- RPL8 (ribosomal protein L8)
- RPLP2 (ribosomal protein lateral stalk subunit P2)
- RPP30 (ribonuclease P/MRP subunit p30)
- RPS10 (ribosomal protein S10)
- RPS11 (ribosomal protein S11)
- RPS13 (ribosomal protein S13)
- RPS14 (ribosomal protein S14)
- RPS15A (ribosomal protein S15a)
- RPS16 (ribosomal protein S16)
- RPS21 (ribosomal protein S21)
- RPS24 (ribosomal protein S24)
- RPS28 (ribosomal protein S28)
- RPS5 (ribosomal protein S5)
- RPS6 (ribosomal protein S6)
- RPS7 (ribosomal protein S7)
- RPS9 (ribosomal protein S9)
- RPUSD2 (RNA pseudouridine synthase domain containing 2)
- RRN3 (RNA polymerase I transcription factor RRN3)
- RRN3P2 (RRN3 pseudogene 2)
- RRS1 (regulator of ribosome synthesis 1)
- SUV39H1 (SUV39H1 histone lysine methyltransferase)
- TRMT112 (tRNA methyltransferase activator subunit 11-2)
- UTP20 (UTP20 small subunit processome component)
- UTP4 (UTP4 small subunit processome component)
- WBP11 (WW domain binding protein 11)
- XRCC5 (X-ray repair cross complementing 5)

Gene set: PMC8790372-rsob.210305.pdf-45-selected Targets For Assay Validation MYC MYC
Study: PMC8790372
